Organism: Candida parapsilosis CDC317
Source: Gene Ontology annotations
Aspect: biological process
Evidence codes: IEA electronic annotation

Genes annotated directly (1):
- AAC1: acts upstream of or within, IEA

GO term: mitochondrial ADP transmembrane transport
The process in which ADP is transported across a mitochondrial membrane, into or out of the mitochondrion.
Identifier: GO:0140021
Parent terms: is a ADP transport; is a purine-containing compound transmembrane transport; is a nucleotide transmembrane transport
